# MP:0001440 abnormal grooming behavior

Organism: Mus musculus
Source: Enrichr library MGI Mammalian Phenotype 2017
Set type: genes associated with a phenotype

Genes (10):
- Cplx2 (complexin 2)
- En2 (engrailed 2)
- Gria2 (glutamate receptor, ionotropic, AMPA2 (alpha 2))
- Grid2 (glutamate receptor, ionotropic, delta 2)
- Hoxb8 (homeobox B8)
- Lsamp (limbic system-associated membrane protein)
- Maoa (monoamine oxidase A)
- Nrep (neuronal regeneration related protein)
- Slc6a3 (solute carrier family 6 (neurotransmitter transporter, dopamine), member 3)
- Vegfa (vascular endothelial growth factor A)
